Organism: Homo sapiens
Source: DISEASES (Jensen lab), knowledge channel; confidence from 1 to 5

Genes annotated directly (1):
- DSPP (dentin sialophosphoprotein): confidence 5, MedlinePlus

Term: dentinogenesis imperfecta
A tooth disease characterized by discolored, opalescent teeth that has material basis in mutation in the DSPP gene on chromosome 4q22.
Identifier: DOID:4154
Synonyms: capdepont teeth; Dentinogenesis Imperfecta 1; Dentinogenesis Imperfecta, Shields Type 2; Dentinogenesis Imperfecta, Shields Type Ii; DENTINOGENESIS IMPERFECTA TYPE 2; Dentinogenesis Imperfecta without Osteogenesis Imperfecta
Parent terms: is a autosomal dominant disease; is a tooth disease; is a Tooth Abnormalities
